Gene list: PMC3217196__F1
Species: Homo sapiens
Database: Harmonizome dataset PFOCR Pathway Figure Associations 2024
Description: MicroRNAs in Mutagenesis, Genomic Instability and DNA Repair (Pathway Figure Optical Character Recognition, )
Study: PMC3217196
Link: https://pfocr.wikipathways.org/figures/PMC3217196__F1.html
Set type: pathway
Association: protein-pathway associations extracted from figures in published literature
Measurement: association by literature curation

Genes (7):
- ATM (ATM serine/threonine kinase)
- ATR (ATR checkpoint kinase)
- CCNG1 (cyclin G1)
- CDC25A (cell division cycle 25A)
- CDC42 (cell division cycle 42)
- H2AX (H2A.X variant histone)
- MYC (MYC proto-oncogene, bHLH transcription factor)
